Organism: Drosophila melanogaster
Source: Alliance of Genome Resources curated wild-type expression

Genes expressed here (7):
- Met (Methoprene-tolerant): (adult stage, in situ reporter) PMID:28522854
- Sox102F (Sox102F): (adult stage, immunohistochemistry) PMID:30642835; (third instar larval stage, immunohistochemistry) PMID:30642835
- sdk (sidekick): (adult stage, in situ reporter) PMID:29361567; (pharate adult stage P8, immunohistochemistry) PMID:29361567; 3 more
- SoxN (SoxNeuro): (adult stage, immunohistochemistry) PMID:30642835; (third instar larval stage, immunohistochemistry) PMID:30642835
- ato (atonal): (adult stage, in situ reporter) PMID:24571981
- CG42458 (uncharacterized protein): (adult stage, in situ reporter) PMID:29909983
- ChAT (Choline acetyltransferase): (adult stage, in situ reporter) PMID:21120933; (adult stage, in situ reporter) PMID:24501364

Further genes annotated to more specific terms (1):
grn

Structure: T4 neuron
T neuron with its cell body posterior to the lobula plate and a cell body fiber that projects through the lobula plate and via the second optic chiasma, with little or no arborization, to medulla layer 10 (Fischbach and Dittrich, 1989; Shinomiya et al., 2019). It forms a fine arborization in medulla layers M9 and M10 and its axon then doubles back across the second optic chiasma to form bleb-type arborizations in a single layer of the lobula plate (Fischbach and Dittrich, 1989; Shinomiya et al., 2019). It is a cholinergic neuron (Mauss et al., 2014; Shinomiya et al., 2014). There are a large number of these cells, which are generated from neuroblasts that amplify by symmetric division (type III) before generating the T4 (and T5) neurons (Mora et al., 2018).
Identifier: FBbt:00003731
Synonyms: T neuron T4; T4
Parent terms: is a T neuron; is a secondary neuron; is a adult cholinergic neuron
Child terms with annotated genes: T4b neuron (1); T4c neuron (1)
